Gene group: EPH receptors (EPH)
Species: Homo sapiens
Database: HGNC gene groups
Description: Ephrin receptors (Ephs) are a group of receptors that are activated in response to binding ephrin. Ephs form the largest known subfamily of receptor tyrosine kinases (RTKs). Both Ephs and their corresponding ephrin ligands are membrane-bound proteins that require direct cell-cell interactions for Eph receptor activation. Ephephrin signaling has recently been identified to play a critical role in the maintenance of several processes during adulthood including long-term potentiation, angiogenesis, and stem cell differentiation and cancer.
Identifier: HGNC group 1095
Parent terms: subgroup of Receptor tyrosine kinases; subgroup of Fibronectin type III domain containing

Members (14):
- EPHA1 (EPH receptor A1)
- EPHA10 (EPH receptor A10)
- EPHA2 (EPH receptor A2)
- EPHA3 (EPH receptor A3)
- EPHA4 (EPH receptor A4)
- EPHA5 (EPH receptor A5)
- EPHA6 (EPH receptor A6)
- EPHA7 (EPH receptor A7)
- EPHA8 (EPH receptor A8)
- EPHB1 (EPH receptor B1)
- EPHB2 (EPH receptor B2)
- EPHB3 (EPH receptor B3)
- EPHB4 (EPH receptor B4)
- EPHB6 (EPH receptor B6)
